# dorsal fin

Organism: Homo sapiens
Source: Harmonizome dataset TISSUES Text-mining Tissue Protein Expression Evidence Scores
Set type: tissue
Association: protein-tissue associations from automated text-mining of biomedical literature
Measurement: association by text-mining

The unpaired fin located on the back of both bony fish and sharks. It may be single and soft-rayed, as in trout, or double with the anterior dorsal fin supported by fin spines, as in perch. In some species, e.g. eels, the dorsal fin is confluent with the tail fin. (BRENDA Tissue and Enzyme Source Ontology, BTO_0004650)

Genes (54):
TMC4, SP5, P2RX4, FBF1, STT3A, STC2, SCIN, GLE1, TBX4, SLC25A18, PARVA, MSX1, ZIC1, FZD4, GDF6, MC5R, PAX3, TBX2, NOG, TBX3, MC2R, WNT11, WNT2, FN1, FRZB,
PGC, ID3, STC1, TNC, SFRP1, BMP4, MC1R, GFAP, TFAM, RTN4, FRY, ID2, PAX7, DSPP, B3GAT1, SHH, MC4R, FGF10, ITGB1, COL1A1, FGF8, POU3F3, WNT3A, RAG1, DES,
NOTCH1, FGF7, PTCH1, NR3C2
